microRNA set: biological process (GO:0008150)
Species: Arabidopsis thaliana
Database: miEAA, GO Annotations indirect mature

microRNAs (5):
- ath-miR1888a
- ath-miR400
- ath-miR774a
- ath-miR859
- ath-miR863-3p
